# MFM-223

Organism: Homo sapiens
Source: Enrichr library DepMap CRISPR GeneDependency CellLines 2023
Set type: genes whose CRISPR knockout reduces the fitness of a cancer cell line
Resource: https://depmap.org/

Genes (377):
ABHD17A ADSS2 AGAP9 AK2 ALG10B ANAPC13 ANKRD36 AP3M1 API5 AQP7 ARID2 ARMC6 ARPP19 ASNS ASPM ATP5MC2 ATP5PO ATXN10 BAP1 BARD1 BCAP31 BET1 BIRC6 BMI1 BNIP2
BRAP BRAT1 BRCA1 BRCA2 BRPF1 BTAF1 C19orf25 C1orf122 C9orf78 CA5A CACNB3 CACYBP CAD CALM2 CALR CAND1 CCDC12 CCDC144A CCNF CD46 CDC42SE1 CEP131 CEP43 CEP85 CIAO2A
CIT CNN2 COASY COG2 COG4 COG5 COG7 COMTD1 CR1L CREBBP CRYBG1 CS CSDE1 CTAGE9 CWC25 CXXC1 DDN DDX39A DHODH DLG5 DNAJB12 DNAJC19 DNASE2 DPM1 DPM2
DPM3 DPPA3 DPY19L2 DRG1 DUXA EEF1A1 EIF2AK4 EIF5AL1 ENO1 EP300 EXT1 EXT2 EXTL3 FBXO42 FCGR1A FGFR2 FLII FOXA1 FPGS FUBP1 G6PD GATA3 GATAD2A GCN1 GGT1
GOLGA6B GOLGA8R GOT2 GPAA1 GRAP GTSE1 H2BC3 HAPLN2 HAPSTR1 HMGN1 HNRNPA1 HSF1 HSP90AA1 IER3IP1 IMMT IMPDH1 INS INTS4 IPPK IST1 ISYNA1 JAZF1 JMJD6 JUNB JUND
KAT2A KAT6B KDM8 KEAP1 KGD4 KIAA1143 KIF14 KIFBP KMT2A KMT2D KRABD5 KRAS KRT8 KRTAP21-1 KRTAP5-3 LAGE3 LAMTOR1 LAMTOR4 LCE1B LCE1F LCE2C LDB1 LEMD2 LENG1 LENG8
LGALS9 LIN54 LLPH LRRC37A2 MAEA MARCHF9 MEAF6 MED24 MEF2B METTL15 MLX MPV17L2 MRPS27 MSH2 MXRA7 MYG1 MYO1H NAF1 NAMPT NCOA4 NDUFA13 NDUFB1 NFYA NIPBL NKAPD1
NOS1AP NPM1 NSMCE2 NSRP1 NUP35 NUTM2A NXT1 OR1E2 OR4C46 OR4D9 OR8A1 OTUB1 OTUD5 PCM1 PDCD6 PDCD6IP PDCL3 PFAS PGPEP1 PHF8 PI4KB PIGB PIGC PIGH PIGL
PIGS PIGV PIGW PIGY PIK3CA PIK3R4 PLEKHM1 PNISR PNKP POC1A POLR1G POLR3D POM121 POTEH POU5F1B PPCS PRCC PRDM10 PRDX2 PRPF39 PRRC2A PSENEN PSTK PTAR1 PTTG1
PUM2 QRSL1 RAB18 RAB3A RAB3GAP1 RAB3GAP2 RAB7A RAD23A RANBP1 RBM10 RBM33 RFC1 RGPD4 RHBDF1 RHOA RICTOR RIF1 RING1 RNASEK RNF168 RNF40 RPIA RPL13A RPL15 RPL21
RPL23A RPL35A RPL36A RPL41 RPL6 RPL7L1 RPS10 RPS2 RPSA RRN3 RTN4IP1 RTTN SAMD4B SCNM1 SDHA SDHAF2 SDHB SEPHS2 SETD2 SFTA2 SFTPA1 SGPP1 SIGLEC11 SIVA1 SLC16A1
SLC25A42 SLC35B2 SLC39A10 SLC4A7 SLC6A9 SMARCA4 SMG1 SMG8 SMIM7 SNRNP48 SNRPA SNRPD3 SP1 SPAG5 SPATA31A7 SPCS1 SPDEF SPRR1A SPRR1B SPRR2F SSBP3 SSBP4 SSX5 STEEP1 SUMO2
SUZ12 TACC3 TAF11 TAF13 TAF1D TBC1D20 TBX3 THOC6 THRAP3 TIGD1 TIMM50 TLCD1 TMEM167A TMSB10 TMX2 TNNT2 TOR2A TPRKB TRAPPC13 TRAPPC2L TRIP12 TRIT1 TRNAU1AP TROAP TSGA10IP
TSPAN31 TSPYL5 TUBB4B TYW2 UAP1 UBA6 UBB UBC UBE2H UBE2S UBE2V1 UBR5 UFC1 UFL1 UMPS UNC119 UNC50 USE1 USH1G USP17L13 USP18 UVRAG UXS1 VCL VPS16
VPS4A VTI1B WAC WAPL WDR26 WDR36 WDR70 WDR73 WDR83OS XAGE3 YIPF5 YWHAZ ZBTB7B ZC3H11A ZC3H3 ZFC3H1 ZFX ZMIZ1 ZNF217 ZNF273 ZNF417 ZNF479 ZNF587 ZNF676 ZNF703
ZNF91 ZW10
